# ZNF331 (zinc finger protein 331)

Organism: Homo sapiens
Source: ChEA3 tissue library, colon
Content: genes co-expressed with the factor in samples of this tissue

Co-expressed genes (300):
GPR183, NR4A2, CD83, NR4A3, PHACTR1, CCL3L1, FCER1A, RP11-34E5.4, KLF3P1, NONOP2, AC010733.5, PSMD8P1, CD80, CH17-8C20.5, RP11-254B13.4, MPEG1, PRDM1, SERPINB9, MRPL37P1, RASGEF1B, RPL32P1, ASTL, KDM6B, OR52J1P, CCL22,
NFKB1, CLEC4F, QRSL1P3, ZNF415P1, C17orf107, CIITA, NANOGP4, TTYH2, PDLIM1P4, RP11-470B22.1, C5orf58, HLA-DRB4, SFMBT2, MTCYBP3, EGR2, RP11-638I2.10, OR5B21, REL, CYSLTR2, RP11-925D8.3, ADGRE4P, SCN4B, HLA-DPB1, FLT3, RPS26P21,
IL1B, HLA-DOA, MTND5P32, EIF4EP1, CAP2P1, NLRP3, RP13-228J13.8, LY9, TET2, CXCR4, MTRNR2L11, CCL3L3, HLA-DMA, YBX1P8, RP11-12A2.1, PLAUR, OR2B11, LDLRAD4, RPS16P5, CD1C, TAF9BP1, MTCYBP23, RP11-404O13.4, LIPN, DISC1,
GPR132, CD1B, FCGR2C, CD1E, TNFAIP3, OR4A14P, GCNT1P3, MTND1P5, HLA-DQB1, RP11-10L12.2, DOCK10, ZEB2, RPS2P44, HLA-DPA1, KRTAP4-2, MTCO1P4, OR2T7, ADA2, MTATP6P14, HLA-DRA, LRRC18, CYRIA, ICOSLG, ST18, RP11-571F15.2,
KCTD9P1, FAM180B, ZFP36, HLA-DPA2, DNAJC19P5, PHACTR2P1, ETV3, ATP8B4, RP11-153M7.3, GRK3, HLA-DQA1, KLHL6, CCR5, HIVEP1, CACNA2D3, IL20, IL18BP, DENND4A, CNGA4, TTLL9, PRMT9, RPS23P8, SDS, DCDC1, MTCO1P1,
SLED1, RP11-95M15.2, PTGS2, C10orf71, OLR1, RP11-191A15.4, HLA-DRB9, CCRL2, ELMO1, OR7E100P, SSX5, MTND5P2, MTCO3P23, NAP1L4P1, RP1-319M7.2, RP5-1041C10.3, OR2AT4, WDFY4, GPRIN3, HLA-DQB2, C4orf36, IL10, MARK2P8, RCBTB2P1, AC008565.1,
CRLF2, PLSCR2, CCL3, RP11-277I20.3, ETV6, NFKBID, BEST1, FGD2, ZNF366, MS4A14, TMEM273, RAPGEF1, FPR3, FCF1P5, C9orf72, MTATP6P17, CREM, RP11-575G13.2, HIVEP3, SH2B3, CSF1R, MTCO3P31, CD86, SDCBPP1, RP11-674I16.1,
RP11-444K7.8, RP13-228J13.6, CCL4L2, ARL4C, OR7E94P, CCDC88A, FOSL2, RP11-144G6.13, RP11-404F10.6, ADAM28, OR5M5P, OR9Q2, SPC25, RP11-404F10.5, EMILIN2, PFKFB3, NFKBIA, RP11-16E23.4, RP11-1109M24.13, CD72, OCLM, C10orf53, RP13-128O4.3, TASL, AHR,
BHLHE40, IGHEP2, SCIMP, TVP23A, TIFAB, AOAH, NUCLEOLINP2, USP17L6P, RP11-848G14.5, PTPRE, EPGN, RP11-456P18.2, AL049758.2, DSE, GSG1, RP11-398A8.1, TRAF1, CLEC10A, ZNF267, XCR1, CYP11A1, SLAMF7, DUSP10, RP11-460E7.8, ICAM1,
RP11-18B3.3, CTB-83J4.3, RGS1, HTR1DP1, CD101, HERC2P5, IL10RA, CSF2RA, HERC2P8, ZMIZ1, BASP1P1, JMJD1C, AC013264.1, RP11-170L3.4, TTC21A, RP11-153M7.1, CDKL5, MEPE, OR10J2P, KPLCE, UVRAG, AC009299.4, PRR30, USP36, RP11-507K12.1,
AFF3, ERVW-2, HLA-DMB, TSSC2, NFATC2, E2F4P1, CYP2F1, OR2T2, CD207, TRBVB, SNX29, DUSP2, MTND1P14, NCKAP1L, GAB2, EBLN2, ATXN7, MAP3K8, GAPDHP47, AF111168.1, RP11-12A20.7, RP11-572H4.1, GOLGA8N, IRF8, GPX6,
RPS17P13, CYP2A7P1, AL137860.1, MS4A4E, GPR84, IL9RP2, CD84, ARHGEF6, SLAMF8, MUC15, CHRNA2, RPL5P21, SLCO1A2, RPS3P2, RLIMP1, OR2T34, MTATP6P31, JARID2, ST8SIA4, MTRNR2L3, SLC24A4, GLRA3, TENM4, AC005255.6, SLC22A13
